antennal lobe glomerulus DC1
Drosophila melanogaster, Alliance of Genome Resources curated wild-type expression

Dorso-central glomerulus of the adult antennal lobe. It lies ventral to glomerulus D and dorsolateral to glomerulus DM2.

Identifier: FBbt:00003961
Synonyms: antennal glomerulus DC1
Parent terms: is a adult olfactory antennal lobe glomerulus

Genes expressed here (3):
- Or19a (Odorant receptor 19a): (adult stage, in situ reporter) PMID:16139209; (adult stage, in situ reporter) PMID:16139208
- Or19b (Odorant receptor 19b): (adult stage, in situ reporter) PMID:16139208; (adult stage, in situ reporter)
- Toll-6 (Toll-6): (pharate adult stage P8, immunohistochemistry) PMID:25741726; (pharate adult stage P8, in situ reporter) PMID:25741726
